Organism: Mus musculus
Source: Alliance of Genome Resources curated wild-type expression
Aspect: anatomical structure

Genes expressed here (23):
- Wnt2b (wingless-type MMTV integration siteWNT): (TS25, RNA in situ)
- Lrp5 (low density lipoprotein receptor-related protein 5): (TS25, RNA in situ) PMID:21905163; (TS25, RNA in situ)
- Krt20 (keratin 20): (TS25, RNA in situ); (TS25, RNA in situ) PMID:21905163
- Mbd2 (methyl-CpG binding domain protein 2): (TS26, RNA in situ); (TS25, RNA in situ); 2 more
- Lrp6 (low density lipoprotein receptor-related protein 6): (TS25, RNA in situ) PMID:21905163
- Sprr1a (small proline-rich protein 1A): (TS25, RNA in situ) PMID:21905163; (TS25, RNA in situ)
- Upk1b (uroplakin 1B): (TS25, RNA in situ); (TS25, RNA in situ) PMID:21905163
- Upk3a (uroplakin 3A): (TS25, RNA in situ) PMID:21905163; (TS25, RNA in situ)
- Sema3c (sema domain, immunoglobulin domain (Ig), short basic domain, secreted, (semaphorin) 3C): (TS25, RNA in situ)
- Amhr2 (anti-Mullerian hormone type 2 receptor): (TS25, RNA in situ) PMID:21905163; (TS25, RNA in situ)
- Kdm1a (lysine (K)-specific demethylase 1A): (TS24, RNA in situ); (TS27, RNA in situ); 1 more
- Fzd7 (frizzled class receptor 7): (TS25, RNA in situ)
- Wnt4 (WNT family member 4): (TS25, RNA in situ)
- Esrrg (estrogen-related receptor gamma): (TS25, RNA in situ)
- Dnmt1 (DNA methyltransferase 1): (TS23, RNA in situ)
- Krt7 (keratin 7): (TS25, RNA in situ) PMID:21905163; (TS25, RNA in situ)
- Dnmt3a (DNA methyltransferase 3A): (TS23, RNA in situ)
- Tmprss2 (transmembrane protease, serine 2): (TS25, RNA in situ) PMID:21905163
- Wnt16 (WNT family member 16): (TS25, RNA in situ)
- Cdh1 (cadherin 1): (TS25, RNA in situ) PMID:21905163; (TS25, RNA in situ)
- Wnt7b (WNT family member 7B): (TS25, RNA in situ)
- Dnmt3b (DNA methyltransferase 3B): (TS23, RNA in situ); (TS24, RNA in situ)
- Snai3 (snail family zinc finger 3): (TS25, RNA in situ); (TS25, RNA in situ) PMID:21905163

Structure: superficial cell layer of dorsal pelvic urethra of female
Identifier: EMAPA:32266
Parent terms: part of epithelium of dorsal pelvic urethra of female; part of superficial cell layer of pelvic urethra of female
